GO term: regulation of sodium ion transport
Species: Xenopus laevis
Database: Gene Ontology annotations
Description: Any process that modulates the frequency, rate or extent of the directed movement of sodium ions (Na+) into, out of or within a cell, or between cells, by means of some agent such as a transporter or pore.
Identifier: GO:0002028
Synonyms: regulation of Na+ transport; regulation of sodium transport
Parent terms: is a regulation of metal ion transport
Regulates: regulates sodium ion transport
Child terms with annotated genes: positive regulation of sodium ion transport (2); negative regulation of sodium ion transport (2); regulation of sodium ion transmembrane transport (2)
Aspect: biological process
Evidence codes: IEA electronic annotation

Genes annotated directly (3):
- nkain1.L (Sodium/potassium transporting ATPase interacting 1 L homeolog): acts upstream of or within, IEA
- nkain4.L (Sodium/potassium transporting ATPase interacting 4 L homeolog): acts upstream of or within, IEA
- nkain4.S (Sodium/potassium transporting ATPase interacting 4 S homeolog): acts upstream of or within, IEA

Further genes annotated to more specific terms (4):
fgf13.L, nedd4l.L, nedd4l.S, tesc.L
